GO term: regulation of intracellular protein transport
Species: Nakaseomyces glabratus CBS 138
Database: Gene Ontology annotations
Description: Any process that modulates the frequency, rate or extent of the directed movement of proteins within cells.
Identifier: GO:0033157
Parent terms: is a regulation of intracellular transport; is a regulation of protein transport
Regulates: regulates intracellular protein transport
Child terms with annotated genes: regulation of protein import into nucleus (4); regulation of protein export from nucleus (6); positive regulation of intracellular protein transport (9); negative regulation of intracellular protein transport (1)
Aspect: biological process
Evidence codes: IEA electronic annotation

Genes annotated directly (1):
- CAGL0F05269g: acts upstream of or within, IEA

Further genes annotated to more specific terms (10):
BCY1 CAGL0G09020g CAGL0H07535g CAGL0I05390g CAGL0J05346g CAGL0J11638g CAGL0M04961g HOG1 RAS1 SKY1
